PCGF2 (polycomb group ring finger 2)
Homo sapiens, TFLink, small- and large-scale evidence

Targets (2288):
AAMDC, ABCA10, ABCA2, ABCA3, ABCB8, ABCC8, ABCC9, ABCD2, ABCF2, ABHD11, ABHD12B, ABR, ABT1, ACACB, ACAD8, ACADL, ACADSB, ACAN, ACP3, ACP7, ACSF2, ACSL1, ACTG1, ACTRT3, ACVR1B,
ADAM15, ADAM22, ADAM23, ADAMTS19, ADAMTS3, ADAMTS6, ADAMTS8, ADAMTSL1, ADAP1, ADCYAP1, ADD1, ADGB, ADGRB3, ADGRF2P, ADGRL2, ADGRL3, ADGRV1, ADPGK, ADPRS, ADRA1A, ADRA2A, ADRB1, AFG2A, AFTPH, AGO3,
AGPAT1, AGPAT3, AGPAT5, AGR3, AGTR1, AHI1, AHR, AHSA2P, AJUBA, AKR1C3, AKT1S1, AKT3, ALB, ALDH1A1, ALDH1A2, ALDOA, ALG11, ALG6, ALKAL1, ALKAL2, ALMS1, ALX1, ALX3, ALYREF, AMOTL1,
ANAPC11, ANAPC2, ANK1, ANK3, ANKMY2, ANKRD12, ANKRD13D, ANKRD24, ANKRD29, ANKRD40, ANKRD45, ANKRD6, ANKRD60, ANKRD7, ANKS1B, ANKUB1, ANO10, ANO3, ANO6, ANXA11, ANXA6, ANXA7, AP1S1, AP3S2, AP5B1,
APC2, APELA, API5, APLP2, ARF3, ARFGEF3, ARHGAP31, ARHGEF1, ARHGEF16, ARHGEF6, ARID1B, ARID3A, ARID5B, ARIH1, ARMC1, ARMC8, ARMH1, ARMH3, ARPC5L, ARPP21, ARRDC1, ART5, ARV1, ARX, ASAP3,
ASB4, ASB7, ASCL4, ASTN1, ASXL3, ATAD2, ATF7IP2, ATL1, ATL2, ATL3, ATP13A3, ATP13A4, ATP1B2, ATP5MC2, ATP5MJ, ATP6V0B, ATP6V1D, ATP8B3, ATRNL1, ATXN1L, AUP1, AURKAIP1, AVPR1A, AXIN2, AZI2,
B4GALNT1, B4GALNT3, B4GALT2, B4GALT7, BACH1, BACH2, BAD, BAHCC1, BAMBI, BARHL1, BARHL2, BARX2, BAZ2A, BBIP1, BCHE, BCL11A, BCL11B, BCL2, BCL6, BCL7B, BEND3, BEND6, BET1, BET1L, BHLHE22,
BHLHE41, BHMT, BICDL1, BIK, BLOC1S3, BMAL2, BMF, BMI1, BMP3, BMPER, BMPR1B, BMX, BNC2, BOD1L1, BRCA2, BRD4, BRD7, BRD8, BRINP2, BRINP3, BSPRY, BSX, BTBD10, BTC, BTNL2,
BUB3, BUD13, BZW2, C11orf68, C12orf76, C14orf39, C17orf75, C18orf21, C19orf73, C1orf174, C1orf21, C1orf232, C1orf53, C2CD4A, C2orf15, C3orf49, C6orf141, C6orf52, C6orf58, C8orf34, CA8, CAB39L, CACNA1A, CACNB2, CACNB4,
CACNG4, CADM1, CALCA, CALM1, CALM2, CALM3, CAMK1D, CAMLG, CAMTA1, CARM1, CASP2, CASZ1, CBL, CBX1, CBX2, CBX3, CBX4, CBX7, CBX8, CCDC106, CCDC110, CCDC122, CCDC126, CCDC13, CCDC148,
CCDC149, CCDC15, CCDC192, CCDC196, CCDC198, CCDC42, CCDC66, CCDC78, CCDC81, CCDC82, CCDC85A, CCK, CCNA1, CCND2, CCNE1, CCNI, CCNJL, CCNL1, CCNO, CCT4, CCT5, CD1D, CD24, CD2AP, CD52,
CD8A, CDC20B, CDC23, CDC37, CDC42BPA, CDC50B, CDC6, CDCA7, CDH10, CDH12, CDH6, CDH8, CDK5RAP1, CDK6, CDKL3, CDKL5, CDKN1C, CDKN2A, CDKN2D, CDO1, CDON, CECR2, CELF2, CELF4, CENPN,
CENPU, CEP43, CEP89, CERKL, CFAP221, CFAP276, CFAP298, CFAP298-TCP10L, CFAP418, CFAP65, CFAP91, CFAP99, CGB7, CGN, CH25H, CHCHD2, CHCT1, CHD7, CHID1, CHL1, CHMP6, CHN1, CHN2, CHODL, CHP1,
CHRD, CHRM2, CHRM3, CHSY3, CHTF8, CIAO3, CIBAR1, CITED1, CIZ1, CKAP5, CLCN2, CLDN8, CLDND1, CLEC2B, CLEC2L, CLIP4, CLNK, CLOCK, CLPTM1, CLPTM1L, CLTC, CLUL1, CLVS1, CLVS2, CLXN,
CLYBL, CMC2, CMIP, CMTM7, CNEP1R1, CNIH1, CNIH4, CNOT4, CNR1, CNTN1, CNTN4, CNTN5, CNTN6, COL14A1, COL19A1, COL25A1, COL4A4, COLGALT2, COMMD1, COPS4, COPS7B, COPZ1, CORO1B, CORO2A, COX16,
COX20, COX5B, COX6C, COXFA4, CP, CPAP, CPEB4, CPED1, CPM, CPSF7, CPVL, CPXM1, CR1, CR2, CRACD, CRACDL, CRACR2B, CREB5, CRHR1, CRISPLD2, CRLF1, CRTAM, CRYBG1, CRYGD, CRYGS,
CRYM, CSF1R, CSF2RA, CSMD3, CSNK1E, CSNK1G2, CSNK2B, CSRNP1, CSTPP1, CTBP1, CTNNA3, CTNNAL1, CTNNB1, CTNND1, CTTNBP2, CTXND1, CUX1, CXCR4, CXXC4, CXXC5, CYBRD1, CYP24A1, CYP26A1, CYP26B1, CYP27A1,
CYP2J2, CYP46A1, CYYR1, DAAM1, DACH1, DACT1, DAGLA, DAP3, DBX1, DBX2, DCAF16, DCAF4, DCBLD2, DCDC2, DCP1A, DCTPP1, DDA1, DDIT4, DDX1, DDX25, DDX47, DDX52, DDX55, DEDD2, DEFB126,
DEFB127, DEFB132, DENND1A, DENND1C, DENND3, DENND4B, DENR, DEPDC1, DERPC, DET1, DEUP1, DEXI, DGKB, DHRS1, DHRS9, DIO2, DIS3L, DISP3, DKK2, DLC1, DLG2, DLG3, DLG5, DLGAP2, DLX1,
DLX2, DLX3, DLX4, DLX5, DLX6, DMAC2L, DMAP1, DMRTA2, DMTN, DMXL1, DMXL2, DNAAF1, DNAAF5, DNAH8, DNAI3, DNAJB9, DNAJC1, DNAJC22, DNAJC24, DNAJC25, DNAJC25-GNG10, DNAJC5B, DNLZ, DNM1, DNMT3B,
DNPEP, DOCK8-AS1, DOHH, DPF1, DPH1, DPH2, DPH7, DPP9, DPPA5, DPY19L2, DPYSL5, DRAP1, DRGX, DST, DTNA, DUOX1, DUOXA2, DUS1L, DUSP10, DUSP4, DYRK4, E2F3, E2F4, E2F6, E2F8,
EARS2, EBF1, EBF2, EBF3, EBF4, ECE1, ECI1, EDN1, EDRF1, EEF1AKMT3, EEF1D, EEIG2, EFCAB14, EFCC1, EFEMP1, EFNA1, EFNA5, EGLN3, EHD1, EHD2, EHF, EIF2A, EIF2S1, EIF2S3, EIF3G,
EIF4E1B, EIF4E3, ELAPOR1, ELAPOR2, ELAVL1, ELL, ELMO1, ELMOD1, EMC1, EMC2, EMILIN2, EML5, EML6, EMX1, EMX2, EN1, EN2, ENAH, ENDOG, ENDOV, ENPP4, ENPP5, ENTPD6, ENTR1, ENTREP2,
EOMES, EPB41L4A, EPC2, EPHA3, EPHA5, EPHA6, EPHA7, ERBB4, ERFL, ERG, ERGIC1, ERGIC2, ERGIC3, ERO1B, ERVV-1, ERVW-1, ESAM, ESR1, ESRP1, ESRRG, ESYT2, ESYT3, ETS1, ETS2, ETV5,
EVA1B, EVI5L, EVX1, EVX2, EXD1, EXD3, EXO1, EXOC3L1, EXPH5, EXT1, EYA1, EYA2, EYA4, EYS, F11, F2R, FAAP24, FAH, FAM107B, FAM110B, FAM120A2P, FAM120B, FAM131B, FAM13C, FAM149A,
FAM177B, FAM181B, FAM184A, FAM184B, FAM237B, FAM240A, FAM47E, FAM76A, FAM81A, FANCE, FAP, FARSA, FASN, FBF1, FBLIM1, FBN3, FBXL14, FBXL5, FBXO31, FCAR, FCHSD2, FCRLB, FERD3L, FEZF1, FEZF2,
FGD4, FGF10, FGF12, FGF19, FGF20, FGF7, FGF9, FGFBP3, FGFRL1, FHL2, FIGLA, FILIP1, FKBP4, FLOT2, FLT3, FLT4, FLVCR1, FMNL1, FMNL3, FN3K, FNBP1L, FNDC4, FOXA1, FOXB1, FOXB2,
FOXC1, FOXC2, FOXD1, FOXD3, FOXG1, FOXI3, FOXL2, FOXL2NB, FOXN3, FOXN4, FOXP2, FRA10AC1, FRAT1, FRAT2, FREM2, FREM3, FRMD4A, FRMD4B, FRMD6, FRY, FSCN1, FST, FSTL5, FTCDNL1, FUZ,
FZD3, FZD8, G0S2, G6PC3, GAA, GABBR2, GABRA6, GABRB2, GABRR3, GAD1, GADL1, GAL3ST4, GALM, GALNTL6, GAP43, GAPT, GARNL3, GARRE1, GAS2, GATA3, GATA5, GATA6, GATAD2A, GATAD2B, GATM,
GBA1, GBX2, GCH1, GCKR, GCM1, GCM2, GCNT2, GDA, GDAP1, GDF10, GDF15, GDF7, GFER, GFI1, GFM2, GFRA1, GFRA2, GFUS, GFY, GIMAP2, GJA3, GJB2, GJC1, GJD2, GK5,
GLB1L3, GLDC, GLI4, GLIPR1L1, GLIS1, GLRA1, GLS2, GNAL, GNAO1, GNAS, GNB1, GNB4, GNG4, GNG7, GPANK1, GPAT3, GPBP1, GPC2, GPC5, GPM6A, GPR137, GPR158, GPR161, GPR63, GPR88,
GRAMD1B, GRAMD1C, GRB2, GREB1, GRHL2, GRHL3, GRIA4, GRID2, GRIK1, GRK4, GRK6, GRPEL1, GSC, GSDME, GSTCD, GSTK1, GSTP1, GSX1, GSX2, GTF2B, GTF3C2, GTF3C3, GTF3C5, GTF3C6, GTSF1,
GUCY1A2, GUCY2D, GYS1, GYS2, H3-3A, H4C1, HAAO, HAGHL, HAND1, HAND2, HAP1, HAPLN1, HAS3, HASPIN, HAUS3, HAUS8, HBS1L, HDAC9, HECTD1, HECTD3, HECTD4, HECW1, HEPACAM2, HES4, HEXIM1,
HEY1, HEY2, HGF, HHIP, HIBCH, HILPDA, HIRA, HIVEP1, HLCS, HLF, HMCN1, HMGA2, HMGN4, HMGXB3, HMSD, HMX2, HMX3, HNRNPU, HOMER1, HOMER2, HOOK1, HOPX, HOXA1, HOXA13, HOXA2,
HOXA3, HOXA4, HOXA5, HOXA6, HOXA7, HOXB13, HOXB3, HOXB4, HOXB5, HOXB6, HOXB7, HOXB8, HOXB9, HOXC10, HOXC11, HOXC12, HOXC13, HOXC4, HOXC5, HOXC6, HOXC9, HOXD1, HOXD11, HOXD12, HOXD13,
HOXD3, HOXD4, HOXD8, HOXD9, HPGD, HPSE2, HRK, HS6ST3, HSD17B11, HSD17B6, HSDL1, HSPG2, HTR2A, HTR3B, HTR5A, HTR7, HTRA2, HYAL2, ICAM4, IDI1, IFI16, IFI44L, IFIT3, IFNG, IFT25,
IFT70A, IFT80, IFTAP, IGF1, IGF1R, IGF2BP1, IGF2BP2, IGF2BP3, IGFL4, IGHMBP2, IGHV3-38, IGHV3-73, IGHV5-51, IGSF11, IGSF9, IHH, IKZF2, IKZF3, IKZF5, IL12RB2, IL17D, IL17RB, IL1RAPL1, IL5RA, ILDR2,
ILF2, ILF3, ILK, IMPDH1, INA, INO80, INPPL1, INSL6, INSM1, INSM2, INSRR, INTS1, INTS12, INTS6, IPCEF1, IPO9, IQCB1, IQGAP2, IQUB, IRAG2, IRAK1, IRF4, IRF8, IRX5, ISG15,
ISM1, ISOC1, IST1, ITGA8, ITGA9, ITGAE, ITGB4, ITIH4, ITPR1, JADE2, JAM2, JAML, JARID2, JCAD, JMJD4, JPH1, KAAG1, KANSL1, KANSL1L, KAT14, KATNB1, KBTBD11, KBTBD12, KCNAB2, KCNB1,
KCND2, KCNH1, KCNH3, KCNJ10, KCNJ2, KCNJ8, KCNJ9, KCNK13, KCNMB4, KCNN2, KCNQ5, KCNS1, KCTD1, KCTD15, KCTD19, KDELR2, KDF1, KDM1A, KDM5B, KDM8, KDR, KHK, KIAA1143, KIAA1586, KIF15,
KIF1A, KIF25, KIRREL2, KL, KLC4, KLF14, KLF3, KLF5, KLHDC10, KLHDC8A, KLHL12, KLHL2, KLHL23, KLHL27, KLHL32, KLKB1, KMO, KMT2C, KMT5A, KPNB1, KRABD3, KRT10, KRT222, KRT24, KRT26,
KRT27, KRT33A, KXD1, L3MBTL3, L3MBTL4, LACTBL1, LAMA3, LAMC1, LAMP5, LAMTOR1, LBX1, LCORL, LCP1, LDAF1, LDLRAD4, LEF1, LEMD1, LGI3, LGR5, LHX1, LHX2, LHX4, LHX5, LHX6, LHX8,
LHX9, LIMA1, LIMD1, LIN28A, LINS1, LMAN2, LMNB1, LMO1, LMO3, LONRF1, LONRF2, LPAR3, LPCAT1, LRAT, LRATD2, LRBA, LRCH1, LRFN5, LRIG1, LRP1B, LRP2, LRP4, LRRC2, LRRC31, LRRC36,
LRRC63, LRRC7, LRRC8B, LRRC9, LRRFIP1, LRRIQ1, LRRK1, LRRTM3, LRSAM1, LTBP2, LURAP1L, LUZP2, LYRM9, LYSMD1, LYVE1, LYZL1, MACF1, MACROH2A2, MAD2L2, MAEA, MAEL, MAFA, MAGI2, MAGI3, MAJIN,
MAK, MAK16, MALSU1, MAML3, MAN1A1, MAN1A2, MAN1C1, MANBAL, MANSC1, MAOA, MAP1LC3B, MAP3K1, MAP3K3, MAP3K5, MAP3K8, MAP4K4, MAP6, MAP7, MAPK11, MAPKBP1, MAPRE2, MARCHF2, MARCHF7, MARCHF8, MARK1,
MASP2, MAST1, MAST4, MATCAP2, MATN2, MBD3, MBNL1, MBNL3, MBOAT7, MCF2L2, MCIDAS, MCM3AP, MCOLN2, MCOLN3, MCTP1, MCTP2, MDC1, MDH2, MDM2, MDM4, MECOM, MECP2, MED12L, MED24, MED29,
MEF2C, MEGF8, MEIOC, MEIS3, MEMO1, MEOX2, MEPCE, MERTK, METTL1, METTL17, MGAT4A, MGAT4C, MGST2, MIA3, MICAL3, MICU1, MIER1, MIGA1, MINPP1, MIR1915HG, MIR9-1HG, MLEC, MLLT1, MLNR, MMD,
MME, MMP25, MMRN1, MNAT1, MOB1A, MOCOS, MON1A, MORC3, MORN4, MOS, MOXD1, MPDU1, MPP7, MPZL2, MROH8, MRPL16, MRPL2, MRPL21, MRPL40, MRPL55, MRPS16, MRPS24, MRPS27, MRPS7, MRTO4,
MS4A12, MSANTD3, MSC, MSI1, MSI2, MSX2, MT1A, MTA2, MTCL3, MTERF3, MTF2, MTHFD2L, MTHFS, MTRES1, MTRNR2L5, MTUS1, MTUS2, MXD3, MYBPC1, MYC, MYCL, MYH11, MYL12B, MYL3, MYLIP,
MYNN, MYO1D, MYO6, MYO9B, MYPN, MYRF, MYRIP, NAA11, NAALAD2, NAALADL2, NALF1, NAMPT, NBN, NCALD, NCAM1, NCAM2, NCAPG, NCBP2, NCBP2AS2, NCOA1, NCOA7, NCR1, NDFIP2, NDNF, NDST3,
NDUFAF4, NDUFB2, NDUFB7, NDUFC2, NDUFC2-KCTD14, NDUFS4, NDUFV1, NEFL, NEFM, NEO1, NETO1, NEUROD1, NEUROG2, NF1, NFIA, NFIB, NFIC, NHLH2, NKTR, NKX1-2, NKX2-1, NKX2-2, NKX2-3, NKX2-4, NKX2-5,
NKX2-6, NKX3-2, NKX6-1, NKX6-2, NLGN1, NLRP14, NMD3, NME4, NMI, NMNAT2, NOP9, NOTO, NOVA1, NOX4, NOXA1, NOXO1, NPAS3, NPBWR1, NPFFR1, NPL, NPNT, NPY1R, NPY2R, NR1D2, NR2E1,
NR2F1, NR2F6, NR3C2, NR5A2, NRF1, NRG1, NRG4, NRN1, NRXN2, NSA2, NSUN4, NT5C3A, NT5DC1, NTF3, NTN4, NTNG1, NTRK3, NTS, NUDC, NUDT2, NUDT3, NUDT4, NUDT4B, NUDT6, NUP133,
NUP210, NUP43, NUP54, NUSAP1, NXN, NXPH1, NYAP1, OAS1, OBI1, OCC1, OCLN, ODC1, OIP5, OLIG1, OLIG2, OLIG3, ONECUT2, ONECUT3, OPA1, OPN5, OR13A1, OR2T11, OR2Y1, OR4F17, ORC5,
ORMDL1, OSBP2, OSBPL9, OSR2, OSTM1, OSTN, OTP, OTUD4, OTX1, OTX2, OVOL1, OVOL2, OXLD1, OXR1, P2RX2, P2RY14, P3H3, PADI2, PAF1, PAFAH2, PAIP2B, PAK1, PAK1IP1, PAK2, PAK4,
PALS2, PAPPA, PAQR4, PAQR9, PARP2, PAX2, PAX6, PAX7, PAX9, PAXBP1, PAXX, PCBD2, PCBP3, PCDH1, PCDH10, PCDH15, PCDH17, PCDH7, PCDH9, PCDHB7, PCDHB9, PCGF1, PCMT1, PCOLCE2, PCSK1,
PCSK1N, PCSK2, PCSK9, PDCD10, PDE10A, PDE4A, PDE4D, PDE6D, PDGFRA, PDIK1L, PDK4, PDLIM3, PDX1, PDXDC1, PDXK, PELI2, PET100, PET117, PEX1, PEX10, PEX5L, PFKM, PFKP, PFN2, PFN3,
PGD, PHF19, PHF21B, PHF24, PHF3, PHKA2, PHOX2A, PHOX2B, PHPT1, PI16, PI4K2B, PI4KA, PI4KB, PIEZO2, PIGG, PIGV, PIK3C2B, PIK3C2G, PIK3CD, PIK3R1, PIM2, PINK1, PINX1, PITX2, PKMYT1,
PKN1, PKP4, PLA2G7, PLAAT3, PLAAT5, PLAGL1, PLCH1, PLEC, PLEKHA5, PLEKHA7, PLEKHG1, PLEKHG3, PLEKHG5, PLEKHH1, PLK2, PLPP1, PLPPR5, PLXDC2, PM20D2, PMEL, PMP2, PMPCA, PMS1, PNPLA8, PNRC2,
POC5, PODXL, POFUT2, POLD1, POLD3, POLE, POLE4, POLG, POLN, POLR1F, POLR1G, POLR2E, POLR2H, POLR2K, POMC, POMGNT2, POPDC3, POU2F1, POU2F3, POU3F2, POU3F3, POU4F1, POU4F2, POU6F2, PPAN,
PPARD, PPFIA3, PPFIA4, PPM1G, PPM1L, PPP1CA, PPP1CB, PPP1CC, PPP1R13B, PPP1R13L, PPP1R14C, PPP1R1C, PPP1R36, PPP1R3E, PPP1R9A, PPP2R2B, PPP2R5C, PPP4R4, PPP5D1P, PPP6R1, PRAC1, PRAME, PRDM1, PRDM13, PRDM14,
PRDM2, PRDM6, PRDX1, PRELID3A, PREX2, PRICKLE1, PRIM1, PRKCQ, PRKDC, PRKG1, PRKG2, PROK1, PROK2, PROM1, PROSER2, PRPF18, PRPF6, PRR14, PRR5L, PRRT4, PSD, PSKH2, PSMF1, PSMG2, PSMG4,
PSRC1, PTCD2, PTDSS1, PTGER2, PTGER3, PTGER4, PTGS2, PTH2, PTHLH, PTK2, PTOV1, PTPN4, PTPRD, PTPRZ1, PUF60, PUS3, PUSL1, PXDNL, PXMP2, PXN, PXYLP1, PYDC1, PYGL, PYHIN1, QPCT,
QRFPR, QSOX1, RAB11A, RAB19, RAB3C, RAB3IP, RAB6D, RABL3, RAD51AP2, RAD51B, RAD54L, RADX, RAET1L, RAI14, RAI2, RALGAPA1, RALYL, RANBP3L, RAP1A, RAP2B, RAPGEF1, RARB, RASEF, RASGRF1, RASGRF2,
RASSF5, RBBP5, RBBP6, RBBP8, RBL1, RBM20, RBM22, RBM26, RBM38, RBM39, RBM42, RBM46, RBM47, RBM48, RBM4B, RBP4, RBPMS, RCAN2, RCAN3, RCC1, RCE1, RCN1, RDH10, REL, RELN,
REPS1, RERGL, REST, REX1BD, RFC1, RFX4, RGCC, RGMA, RGS20, RGS4, RGS7BP, RHBDL3, RHCG, RHEX, RHOT2, RHPN2, RIC8A, RIMOC1, RIMS1, RIMS2, RING1, RIPK4, RIPPLY2, RMDN3, RNASE12,
RNF128, RNF138, RNF157, RNF168, RNF180, RNF187, RNF19A, RNF212B, RNF216, RNF220, RNF32, RNF43, RNF44, RNF5, RNFT2, RO60, ROBO2, ROBO3, RORA, RORB, ROS1, RP1L1, RPL12, RPL22, RPL7,
RPN2, RPP25, RPP30, RPRML, RPS11, RPS5, RPS6KA4, RPS6KC1, RPS9, RPUSD2, RRAGD, RRP1, RRP15, RRP8, RSAD1, RSF1, RSPO1, RSPO2, RSPO3, RSRC1, RSRP1, RSU1, RTBDN, RTEL1, RTN1,
RTN4, RTN4RL2, RUNDC3B, RUNX1, RUNX1T1, RUNX3, RUVBL2, RWDD3, RXFP2, RXRA, RYR2, S1PR1, SALL2, SAMD13, SAMD3, SAMD4A, SAP18, SARAF, SASH1, SATB1, SATB2, SBSPON, SC5D, SCAF8, SCAP,
SCIN, SCLY, SCML2, SCML4, SCN8A, SCNM1, SCP2, SCUBE3, SCYL1, SDAD1, SDCBP, SDE2, SDHAF2, SEC22B, SEC22C, SEC31A, SELENBP1, SELENOW, SELL, SEMA3C, SEMA3D, SEMA3E, SEMA5B, SEMA6A, SEMA6C,
SEMA6D, SENP1, SEPTIN7, SEPTIN9, SERP1, SESN3, SETD5, SETDB2, SF3A3, SFMBT2, SFN, SFRP2, SFTA3, SFTPC, SGK1, SGK3, SGO1, SH2D3C, SH3BGRL2, SH3BP2, SH3GL1, SH3RF2, SHE, SHH, SHISA2,
SHISA3, SHISAL2B, SHOC1, SHOC2, SHOX2, SHPRH, SIAH1, SIDT1, SIDT2, SIM2, SINHCAF, SIX3, SIX6, SKAP2, SKIL, SKOR1, SKOR2, SLAIN1, SLBP, SLC10A4, SLC15A1, SLC16A10, SLC17A3, SLC17A6, SLC1A3,
SLC20A2, SLC22A16, SLC22A17, SLC22A23, SLC22A31, SLC22A5, SLC25A11, SLC25A19, SLC25A23, SLC25A27, SLC25A48, SLC25A51, SLC25A6, SLC26A5, SLC26A7, SLC26A9, SLC29A2, SLC2A2, SLC2A8, SLC30A2, SLC30A3, SLC35D3, SLC35F3, SLC39A10, SLC39A13,
SLC39A8, SLC40A1, SLC48A1, SLC4A10, SLC4A11, SLC4A4, SLC61A1, SLC6A13, SLC6A15, SLC6A20, SLC6A4, SLC6A6, SLC6A9, SLC71A1, SLC7A2, SLC7A9, SLC9A2, SLC9B1, SLFN12L, SLFN13, SLIT3, SLITRK6, SLPI, SLX9, SMAD7,
SMAP1, SMC4, SMDT1, SMIM1, SMIM19, SMIM43, SMYD3, SNAI3, SNAP29, SNAP91, SNAPC3, SNCA, SNCB, SNRNP35, SNRPC, SNTG1, SNTG2, SNUPN, SNX31, SNX8, SOBP, SOS1, SOSTDC1, SOWAHA, SOX17,
SOX2, SOX21, SOX5, SOX6, SOX7, SOX9, SP2, SP3, SP5, SP8, SP9, SPAG1, SPAG17, SPAG6, SPATA18, SPATA24, SPECC1, SPIRE1, SPON1, SPRED2, SPRING, SPRY1, SPTB, SPTSSB, SPX,
SRCAP, SRP54, SRRM3, SSBP1, SSBP4, SSNA1, SSPN, SSTR2, SSU72, ST3GAL2, ST3GAL5, ST6GAL1, ST6GAL2, ST6GALNAC3, ST6GALNAC5, ST7, STAG3, STAP2, STARD13, STARD9, STAU2, STC2, STIM2, STIP1, STK10,
STK17A, STK3, STK32A, STK35, STMN1, STMN3, STMND1, STUB1, STUM, STX11, STX4, STXBP5, STXBP5L, STXBP6, STYXL1, SUCO, SULF1, SULT2A1, SUN3, SUSD4, SYBU, SYCE2, SYCP2L, SYDE2, SYNE2,
SYNJ1, SYT10, SYT14, SYT2, SYT6, SYT7, TAC1, TACO1, TACR1, TACSTD2, TADA1, TAF13, TAF3, TAF4B, TAFA2, TAGAP, TAL1, TANC1, TANGO6, TAPT1, TARBP1, TARS2, TBC1D17, TBC1D30, TBC1D5,
TBC1D7, TBCD, TBL1X, TBL1XR1, TBL3, TBR1, TBX1, TBX18, TBX2, TBX20, TBX4, TC2N, TCAIM, TCF12, TCF15, TCF21, TCF24, TCF4, TCF7L2, TDRD10, TECTA, TEK, TENM2, TENT4A, TENT5C,
TEX261, TFAP2B, TFAP2C, TFDP2, TFPI, TFPI2, THADA, THAP5, THBS4, THEM4, THSD4, THYN1, TIGD2, TIGD5, TIGD6, TIGD7, TINF2, TIPIN, TJP1, TLCD3B, TLE5, TLK1, TLL1, TLX2, TLX3,
TMBIM6, TMC1, TMC6, TMED3, TMEFF2, TMEM106B, TMEM121, TMEM167B, TMEM178A, TMEM178B, TMEM179B, TMEM181, TMEM184A, TMEM192, TMEM200C, TMEM230, TMEM231, TMEM250, TMEM260, TMEM266, TMEM38B, TMEM41B, TMEM53, TMEM59L, TMEM64,
TMEM87B, TMEM94, TMOD1, TMOD2, TNFRSF11A, TNFRSF9, TNPO3, TNRC6A, TOMM40L, TONSL, TOP3B, TP53AIP1, TP53BP2, TP73, TPM1, TPRG1, TPRG1L, TRA2B, TRABD2A, TRAF4, TRAJ47, TRAJ53, TRAJ54, TRAK1, TRAPPC6A,
TRAV13-1, TRAV13-2, TRBV23-1, TRBV29-1, TRIB1, TRIL, TRIM15, TRIM24, TRIM25, TRIM27, TRIM36, TRIM47, TRIM59, TRIM67, TRIM71, TRMU, TRPA1, TRPM6, TRPM7, TSC22D4, TSEN15, TSEN34, TSGA10, TSHZ2, TSLIG3B,
TSPAN19, TSPAN33, TSPAN5, TSPAN8, TTC23, TTC6, TTC9, TTC9B, TTN, TTYH2, TUBA1B, TUBB2B, TUBGCP5, TUFT1, TULP4, TUT4, TXNDC5, TYW2, U2AF2, U2SURP, UBA2, UBB, UBC, UBE2E1, UBE2G2,
UBE2J1, UBE2Q2, UBFD1, UBL4A, UBL7, UBXN2A, UCHL1, UCHL5, UCP1, UGCG, UGT1A5, UHMK1, UHRF1, UIMC1, ULBP1, ULBP2, UNC119, UNC5B, UNC93B1, UNCX, UPK3A, URGCP, URGCP-MRPS24, UROD, USB1,
USP14, USP17L24, USP25, USP30, USP32, USP38, USP44, UTP4, UTS2B, UXS1, VAMP3, VANGL2, VAV3, VAX1, VAX2, VCAN, VDR, VEPH1, VEZF1, VGF, VGLL2, VIM, VIRMA, VPS13C, VPS41,
VPS9D1, VSNL1, VSX1, VSX2, VTA1, VWA2, VWA3B, VWA5A, WAPL, WDR13, WDR18, WDR37, WDR74, WEE1, WIF1, WIZ, WNK2, WNT2, WNT8B, WRAP73, WT1, WWC2, XAB2, XXYLT1, XYLB,
YBEY, YDJC, YES1, YIF1A, YTHDF1, YY1AP1, ZAR1, ZAR1L, ZBED11, ZBED6, ZBTB18, ZBTB33, ZBTB7C, ZBTB8B, ZC3H11A, ZC3H13, ZCCHC4, ZCWPW1, ZCWPW2, ZDBF2, ZDHHC2, ZDHHC5, ZDHHC8, ZEB1, ZEB2,
ZFAND6, ZFAT, ZFPM2, ZFYVE28, ZIC1, ZIC2, ZIC4, ZIC5, ZKSCAN2, ZKSCAN3, ZMIZ1, ZMYM6, ZMYND15, ZNF143, ZNF165, ZNF180, ZNF214, ZNF276, ZNF281, ZNF3, ZNF319, ZNF337, ZNF346, ZNF385A, ZNF385B,
ZNF385D, ZNF428, ZNF436, ZNF485, ZNF521, ZNF526, ZNF536, ZNF554, ZNF561, ZNF569, ZNF570, ZNF580, ZNF581, ZNF589, ZNF593, ZNF608, ZNF618, ZNF624, ZNF638, ZNF639, ZNF675, ZNF689, ZNF721, ZNF75A, ZNF774,
ZNF775, ZNF778, ZNF782, ZNF804B, ZNF823, ZNF827, ZNRF1, ZNRF3, ZSCAN12, ZSCAN25, ZSWIM5, ZW10, ZWINT
